Organism: Rattus norvegicus
Source: Gene Ontology annotations
Aspect: biological process
Evidence codes: ISO sequence orthology

Genes annotated directly (1):
- Ripk1 (receptor interacting serine/threonine kinase 1): acts upstream of, ISO

Further genes annotated to more specific terms (4):
Bmp4, Dgcr8, Tgfb1, Trub1

GO term: positive regulation of miRNA processing
Any process that activates or increases the frequency, rate or extent of microRNA processing.
Identifier: GO:1903800
Synonyms: positive regulation of gene silencing by miRNA, production of miRNAs; positive regulation of microRNA-mediated gene silencing, production of microRNAs; positive regulation of miRNA-mediated gene silencing, production of miRNAs; positive regulation of production of microRNAs involved in gene silencing by microRNA
Parent terms: is a positive regulation of gene expression; is a regulation of miRNA processing; is a positive regulation of miRNA-mediated gene silencing
Regulates: positively regulates miRNA processing
Child terms with annotated genes: positive regulation of pre-miRNA processing (2); positive regulation of primary miRNA processing (2)
